microRNA set: RP11-771K4.1
Species: Homo sapiens
Database: miEAA, NPInter mature

microRNAs (1):
- hsa-miR-106a-3p
